CAMSAP2 (Homo sapiens): relations recorded in MSigDB transcription factor motif sets

CAMSAP2 has its expression controlled by HMGA1; POU3F2.